Organism: Drosophila melanogaster
Source: Gene Ontology annotations
Aspect: molecular function
Evidence codes: IDA direct assay

Genes annotated directly (1):
- CG15739 (uncharacterized protein): enables, IDA PMID:19168029

GO term: farnesyl diphosphatase activity
Catalysis of the reaction: (2E,6E)-farnesyl diphosphate + H2O = (2E,6E)-farnesyl phosphate + phosphate + H+.
Identifier: GO:0120557
Parent terms: is a polyprenyl diphosphate phosphatase activity
